# phasmid socket cell

Organism: Caenorhabditis elegans
Source: WormBase anatomy annotations
Further genes annotated only to more specific terms: 336

Hypodermal socket cell of the phasmid sensillum.

Genes expressed here (10):
- aak-2 (5'-AMP-activated protein kinase catalytic subunit alpha-2): WBPaper00044832
- aakg-4 (CBS domain-containing protein): WBPaper00044832
- aakg-5 (CBS domain-containing protein): WBPaper00044832
- adt-2 (A disintegrin and metalloproteinase with thrombospondin motifs adt-2;Peptidase M12B domain-containing protein): WBPaper00038069
- bus-18 (Lysophosphatidylinositol acyltransferase 10): WBPaper00032379
- F25H8.21 (ncRNA): WBPaper00053777
- rcan-1 (Calcipressin-like protein): WBPaper00038232
- snf-12 (Sodium-dependent transporter snf-12): WBPaper00038424
- srsx-30 (G-protein coupled receptors family 1 profile domain-containing protein): uncertain, WBPaper00053510
- sta-2 (Signal transducer and activator of transcription b): WBPaper00038424

Genes expressed here: enriched, WBPaper00061340 (298):
R07D5.2, fbxb-101, ddo-3, ptr-9, ral-1, Y71A12B.15, pac-1, Y37A1A.4, lron-11, gtnt-51, hrg-1, gpx-5, F53A10.2, B0228.1, mec-8, chtl-1, mls-2, mes-1, ethe-1, fbxo-11.2, C06E7.4, K08E5.5, C07A9.13, lpr-3, nhr-154,
ZC443.4, F36A2.10, fkh-6, T02E1.8, ceh-8, ptr-15, Y105C5A.1268, cyp-43A1, T03D8.6, W08A12.3, cpn-1, hmbx-1, dap-1, Y105E8A.1, K02E10.6, phlp-2, R11G1.2, bah-1, srx-76, C13G3.1, fbxb-2, vab-3, cutl-23, cpg-20, C05B5.4,
F52C9.5, B0395.3, ztf-29, dhs-27, ZC449.5, ugt-59, ras-1, kup-1, gadr-5, col-98, crb-1, F48G7.4, cutl-16, aqp-2, T23F11.4, gln-6, zig-8, inx-13, Y51A2A.16, cutl-24, cal-5, ugt-50, peb-1, mex-3, zmp-5,
ZK512.1, lin-42, cdh-3, meg-4, fbxb-7, nlg-1, hmr-1, Y43F4A.1, F57F5.3, uig-1, pros-1, cutl-29, C34C12.6, lim-7, memo-1, atn-1, F53A2.1, M01H9.5, R05D3.9, F21G4.1, T23B3.2, cutl-9, egl-18, F59F5.7, ZK856.7,
hot-6, ver-3, F23F1.4, F07C6.4, inx-5, mab-20, C33D9.6, flp-15, F15B9.11, W04A8.4, C01G10.15, set-20, F49F1.7, lat-1, F13E9.11, elt-6, skr-21, Y52B11A.12, gpx-3, R12C12.5, cdh-1, C33D9.13, slt-1, ceh-31, lin-26,
dre-1, R11G1.7, mdss-1, K12G11.6, vav-1, hst-3.1, B0198.3, scly-1, hlh-16, aqp-6, lit-1, F49C5.12, nhr-35, F56C4.1, nrf-6, F21D5.9, ncx-3, aat-3, W03G11.4, exc-7, T10B10.8, egl-1, spig-17, blmp-1, gly-6,
egl-38, rig-4, magu-3, lin-33, F59B2.8, nhr-221, sssh-1, Y52B11A.20, ntl-2.2, nrfl-1, cutl-21, dlg-1, hbl-1, Y11D7A.3, F32D1.3, gcy-22, sax-3, nhr-23, clc-5, fkb-7, Y51A2D.21, C14H10.2, F21A3.3, ptr-22, txbp-3,
nssp-35, C47F8.1, C29E4.15, spp-24, ceh-43, glam-5, skat-1, cyp-33A1, C07G1.15, C24H10.3, gfi-2, C11H1.7, spi-1, magi-1, Y65A5A.1, T19A6.1, ten-1, dis-3, T07A5.1, msa-1, F59E11.7, C48B4.13, cepr-104.2, par-3, inx-12,
tth-1, C05D9.4, F35D2.3, igcm-3, acl-11, bam-2, vab-1, unc-129, pdi-2, tol-1, wrk-1, cyk-1, zig-10, coh-1, nhr-11, col-150, B0353.1, F58H1.5, clp-10, Y22D7AL.6, F13A2.10, ceh-30, clc-8, hhat-2, ndg-4,
ced-6, prkl-1, aff-1, lpr-6, C09F12.2, sox-2, T09B9.1, nhr-25, mua-3, C17G1.5, lir-1, sym-2, nsy-4, par-1, T04F8.9, idpp-15, chdp-1, F56C11.5, bed-3, Y41D4A.3, shn-1, Y40A1A.3, C32B5.6, Y38H6A.5, kvs-2,
clec-266, C46H3.2, magu-2, myrf-1, cutl-3, C32B5.18, cutl-20, spr-1, hil-7, C01G10.4, cutl-28, F48C5.2, C07A9.5, mab-31, clc-7, kel-8, C29F7.3, dep-1, T04G9.4, skpo-3, R05G6.10, srlf-31, T01D3.3, fbxb-56, ifbp-1,
dpy-10, egl-26, let-413, igcm-1, lgl-1, unc-39, Y50D7A.10, fah-1, C54D10.10, T02G5.14, fbxc-40, nape-2, clc-2, F34H10.3, C02F12.8, R03H10.2, fhod-1, Y50E8A.1, set-15, R09A8.5, D1046.16, C14A4.13, Y110A2AL.4

Identifier: WBbt:0008410
Parent terms: is a socket cell
Child terms with annotated genes: PHso2R (16); PHso2L (16); PHso1R (16); PHso1L (387)
